GO term: tetrahydrofolate interconversion
Species: Homo sapiens
Database: Gene Ontology annotations
Description: The chemical reactions and pathways by which one-carbon (C1) units are transferred between tetrahydrofolate molecules, to synthesize other tetrahydrofolate molecules.
Identifier: GO:0035999
Synonyms: folate cycle; folate transformations
Parent terms: is a one-carbon metabolic process; is a tetrahydrofolate biosynthetic process
Aspect: biological process
Evidence codes: IBA biological aspect of ancestor; IDA direct assay; IEA electronic annotation; IGI genetic interaction; IMP mutant phenotype; ISS sequence or structural similarity

Genes annotated directly (10):
- MTHFS (methenyltetrahydrofolate synthetase): involved in, IMP PMID:12764149; IBA
- MTHFD1L (methylenetetrahydrofolate dehydrogenase (NADP+ dependent) 1 like): involved in, IEA
- SHMT2 (serine hydroxymethyltransferase 2): involved in, IEA
- MTHFD1 (methylenetetrahydrofolate dehydrogenase, cyclohydrolase and formyltetrahydrofolate synthetase 1): involved in, IDA PMID:10828945; IDA PMID:1881876; ISS; IBA; 1 more
- MTHFD2L (methylenetetrahydrofolate dehydrogenase (NADP+ dependent) 2 like): involved in, ISS; IBA; IEA
- MTHFD2 (methylenetetrahydrofolate dehydrogenase (NADP+ dependent) 2, methenyltetrahydrofolate cyclohydrolase): involved in, IBA; IEA
- MTHFR (methylenetetrahydrofolate reductase): involved in, IGI with UniProtKB:P53128 (causally upstream of L-methionine biosynthetic process) PMID:10551815; IDA PMID:12673793; IMP (occurs in fibroblast) PMID:12673793; IMP PMID:25736335; 3 more
- ALDH1L1 (aldehyde dehydrogenase 1 family member L1): involved in, IEA
- TYMS (thymidylate synthetase): involved in, IDA PMID:15093541; IEA
- SHMT1 (serine hydroxymethyltransferase 1): involved in, IDA PMID:24698160; IEA
